Organism: Rattus norvegicus
Source: miEAA, GO Annotations indirect mature

microRNAs (1):
rno-miR-290

microRNA set: positive regulation of histone H3-K27 methylation (GO:0061087)
